Organism: Canis lupus familiaris
Source: Gene Ontology annotations
Aspect: molecular function
Evidence codes: IBA biological aspect of ancestor; IEA electronic annotation

Genes annotated directly (1):
- ITPK1 (inositol-tetrakisphosphate 1-kinase): enables, IEA; IBA

GO term: inositol-1,3,4-trisphosphate 5-kinase activity
Catalysis of the reaction: 1D-myo-inositol 1,3,4-trisphosphate + ATP = 1D-myo-inositol 1,3,4,5-tetrakisphosphate + ADP + H+.
Identifier: GO:0052726
Synonyms: inositol 1,3,4-trisphosphate 5-kinase activity
Parent terms: is a inositol trisphosphate kinase activity
